Disease: lissencephaly 10
Species: Rattus norvegicus
Database: Rat Genome Database disease ontology annotations
Description: A lissencephaly characterized by variably delayed development, mildly to moderately impaired intellectual development and language delay, seizures, brain features consistent with neuronal migration defects that has material basis in heterozygous mutation in the CEP85L gene on chromosome 6q22.31.
Identifier: DOID:0112229
Synonyms: CEP85L-RELATED CONDITION; LIS10
Parent terms: is a lissencephaly; is a autosomal dominant disease
Evidence codes: ISO sequence orthology

Genes annotated directly (1):
- Cep85l (centrosomal protein 85-like): ISO from OMIM; ISO from ClinVar PMID:25741868
